HSP90-CDC37 chaperone complex
Saccharomyces cerevisiae S288C, Gene Ontology annotations

A protein kinase chaperone complex required for the proper folding, maturation and stabilization of target proteins (mostly signaling protein kinases, some steroid hormone receptors), usually during or immediately after completion of translation. The highly conserved, phosphorylated CDC37-Ser13 (vertebrates) or cdc37-Ser14 (yeast) is essential for complex assembly and target protein binding. CDC37-Ser13 (Ser14) is phosphorylated by Casein kinase II (CK2), which in turn is a target of CDC37 creating a positive feedback loop. Complex binding also prevents rapid ubiquitin-dependent proteosomal degradation of target proteins.

Identifier: GO:1990565
Parent terms: is a protein folding chaperone complex; part of cytoplasm
Aspect: cellular component
Evidence codes: IBA biological aspect of ancestor

Genes annotated directly (1):
- CDC37 (Hsp90 co-chaperone CDC37): part of, IBA
